endometrial hyperplasia
Caenorhabditis elegans, Alliance of Genome Resources disease annotations

An uterine benign neoplasm that is characterized by excessive proliferation of the cells of the endometrium.

Identifier: DOID:0080365
Synonyms: endometrial hyperplasias
Parent terms: is a uterine benign neoplasm; is a endometrial disease
Evidence codes: IEA electronic annotation

Associated genes (12):
- bir-1 (Chromosomal passenger complex protein bir-1): marker via orthology, IEA based on BIRC5 (Hsa)
- cdc-25.3 (M-phase inducer phosphatase cdc-25.3): marker via orthology, IEA based on CDC25C (Hsa)
- zmp-6 (Peptidase metallopeptidase domain-containing protein): marker via orthology, IEA based on MMP7 (Hsa)
- skpt-1 (F-box domain-containing protein): marker via orthology, IEA based on SKP2 (Hsa)
- let-60 (Ras protein let-60): implicated via orthology, IEA based on KRAS (Hsa)
- kin-32 (Inactive tyrosine-protein kinase kin-32): marker via orthology, IEA based on PTK2 (Hsa)
- cdc-25.2 (M-phase inducer phosphatase;M-phase inducer phosphatase cdc-25.2): marker via orthology, IEA based on CDC25B (Hsa)
- cdc-25.1 (M-phase inducer phosphatase cdc-25.1): marker via orthology, IEA based on CDC25B (Hsa), CDC25C (Hsa)
- bir-2 (Baculoviral IAP repeat-containing protein bir-2): marker via orthology, IEA based on BIRC5 (Hsa)
- hmp-2 (Armadillo/beta-catenin-like repeat protein;Beta-catenin-like protein hmp-2): marker via orthology, IEA based on JUP (Hsa)
- cah-5 (Putative carbonic anhydrase 5): marker via orthology, IEA based on CA9 (Hsa)
- cdc-25.4 (M-phase inducer phosphatase): marker via orthology, IEA based on CDC25B (Hsa), CDC25C (Hsa)
